Organism: Canis lupus familiaris
Source: Gene Ontology annotations
Aspect: biological process
Evidence codes: IEA electronic annotation

Genes annotated directly (2):
- SRD5A2 (steroid 5 alpha-reductase 2): involved in, IEA
- HSD17B1 (hydroxysteroid 17-beta dehydrogenase 1): involved in, IEA

GO term: testosterone biosynthetic process
The chemical reactions and pathways resulting in the formation of testosterone, an androgen having 17beta-hydroxy and 3-oxo groups, together with unsaturation at C-4 C-5.
Identifier: GO:0061370
Parent terms: is a steroid biosynthetic process; is a ketone biosynthetic process; is a olefinic compound biosynthetic process
